Organism: Homo sapiens
Source: Harmonizome dataset GeneRIF Biological Term Annotations
Set type: biological term
Association: gene-biological term associations from literature-supported statements describing functions of genes
Measurement: association by literature curation

Genes (632):
A2M, ABCA1, ABCB1, ABCB10, ABCC1, ABCD1, ABCD3, ABCG5, ABCG8, ABL1, ABO, ACADS, ACE2, ACP3, ACSL3, ACTN1, ACTN3, ADAM10, ADAMTS13, ADAMTS4, ADAR, ADIPOQ, ADORA2A, ADRB1, ADRB2,
AGO2, AGTR1, AGXT, AHNAK, AIRE, AKR1B1, AKR1B10, AKR1C2, AKR1C3, ALB, ALDOA, AMBP, ANXA2, APC, APEX1, APLP2, APOA1, APOA4, APOB, APOC2, APOE, APOH, APP, APRT, AR,
ARF1, ARHGAP1, ARRB1, ARRB2, ARSA, ATF4, ATP2A3, ATXN3, AVPR1A, AVPR2, B2M, BACE1, BAD, BAIAP2, BANF1, BAX, BCAR1, BCKDHB, BCL2, BCL2L1, BCL2L2, BDKRB2, BID, BIRC3, BLM,
BRAF, BRCA1, BTC, BTK, BTRC, C1QA, C1QB, C1QC, C3, C3AR1, C8A, C8G, CA2, CA6, CAB39, CABP7, CACNA1C, CAD, CALCA, CALCRL, CALM1, CALR, CAPN1, CARD8, CARMIL1,
CASK, CASP1, CASP3, CASP6, CAST, CAV3, CCNDBP1, CCR5, CD151, CD1B, CD22, CD4, CD46, CD82, CDC42, CDK9, CDKN1A, CDKN2A, CEL, CENPA, CENPO, CENPP, CENPQ, CENPU, CETN2,
CFB, CFD, CFH, CFL2, CFTR, CGAS, CHD7, CHD8, CHUK, CMKLR2, CNR1, COL15A1, COL17A1, COL1A1, COL1A2, CP, CPLX1, CR1, CRHR1, CRP, CRYAA, CRYAB, CRYGC, CRYGD, CSF3,
CSK, CSNK2A1, CSNK2A2, CTCF, CTCFL, CTNNB1, CUL3, CXCR4, CYBA, CYCS, CYLD, CYP2A6, CYP3A4, DAO, DCAF1, DCX, DDC, DDIT3, DDR1, DEFA5, DEFA6, DFFB, DICER1, DLG1, DMD,
DMTN, DNAJB11, DRD2, DRD3, DSG1, DUSP10, DUSP5, DYSF, EGFR, EGLN2, EIF1AX, EIF4E, EIF4EBP1, ELN, EMX2, EP300, EPOR, ERAP1, ERBB2, ERBB3, ERBB4, ERCC6, ESR1, ETFB, EZH2,
EZR, F10, F11, F11R, F2, F3, F5, F7, F8, F9, FABP7, FAM3B, FAS, FBN1, FBP1, FDPS, FERMT3, FES, FGA, FGF1, FGG, FLNA, FLT3, FN1, FNBP1L,
FREM1, FRS2, FRS3, FSHR, FTL, FURIN, GABBR1, GABBR2, GATA4, GATA6, GCK, GCNT1, GGH, GH1, GHRL, GHSR, GJA1, GJA5, GJB2, GLRA1, GLS, GNA11, GNAS, GNRH1, GNRHR,
GPR119, GPR39, GRB2, GRIN1, GRIN2A, GSK3B, GSTM2, GSTP1, GUCY2D, GYPA, H19, H2AC20, HARS1, HCAR2, HCRT, HLA-A, HLA-B, HLA-DQA1, HLA-DRB1, HMOX1, HNRNPA1, HNRNPD, HNRNPH1, HOXA9, HPBP,
HPD, HPRT1, HRAS, HRH2, HSBP1, HSF1, HSP90AA1, HSPA1A, HSPA4, HTR2C, HTT, IAPP, ICAM1, ICAM2, IFNAR2, IGF1R, IGF2, IGFBP2, IGHE, IKBKG, IL13, IL1B, IL1R1, IL1RAP, IL1RN,
IL2RA, IL4, INS, IQGAP1, IRAK1, IRF1, ITGA1, ITGA2B, ITGA3, ITGA4, ITGA5, ITGAL, ITGAM, ITGAV, ITGAX, ITGB1, ITGB2, ITGB3, ITGB3BP, ITGB6, ITGB7, ITSN1, JAK2, KCNE3, KCNH2,
KCNJ1, KCNJ2, KCNQ2, KCNQ3, KCNQ5, KEAP1, KHDRBS1, KIF11, KIF2C, KIR3DL1, KISS1R, KLF1, KLK3, KPNA1, KPNB1, LALBA, LAMC1, LCAT, LCK, LCN1, LCP2, LDB1, LDLR, LIG4, LIPG,
LRP6, LRRK1, LRRK2, LTF, LYN, MAD1L1, MAD2L1, MAOA, MAOB, MAP2K4, MAP6, MAPK1, MAPK14, MAPRE1, MAPT, MARVELD2, MC1R, MC4R, MDM2, MDM4, MECP2, MED19, MED26, MFGE8, MGLL,
MINK1, MKKS, MS4A1, MT3, MTOR, MYC, MYH11, NCF1, NCF1C, NCF2, NCF4, NCOA1, NCOA2, NCOR1, NCOR2, NECTIN1, NEDD4, NEWENTRY, NF2, NFYC, NGB, NHERF1, NLRC5, NOS2, NOTCH2,
NOX5, NPM1, NR2F2, NR3C1, NR3C2, NR4A2, NR5A2, NT5E, NUCLEOLIN, NUDT1, NUP50, OGG1, OPRD1, OPRM1, ORAI1, OSTF1, OXSR1, OXTR, P2RX7, P4HA2, P4HB, PABPN1, PAH, PARK7, PARP1,
PBX1, PCSK9, PDCD4, PDCD6IP, PDE5A, PDK4, PEX19, PEX5, PHGDH, PIK3CG, PIN1, PLAU, PLAUR, PLCB2, PLG, PLK1, PMP22, PNLIPRP2, POLH, POLI, POLK, POLM, POLR2B, POMT1, POMT2,
PON1, PPARA, PPARG, PPIA, PPIE, PPP2CA, PRDX6, PRKCA, PRKCG, PRKN, PRL, PRLR, PRMT1, PRMT2, PRMT3, PRNP, PROC, PROS1, PRPF40A, PRPS1, PSEN1, PSENEN, PSIP1, PSMD4, PTCH1,
PTGS1, PTH, PTH1R, PTK2, PTK2B, PTMA, PTP4A1, PTPA, PTPN11, PTPN4, PTPN6, QRFP, RAB6A, RAC1, RAD23A, RAD51, RALB, RAN, RAPGEF3, RARB, RARG, RBX1, RETN, RHOA, RLN1,
RNASEH1, ROCK1, RORC, RPA1, RPS19BP1, RXFP1, RYR3, S100A1, S100A10, S100A13, S100A4, S100B, SCN5A, SCNN1A, SDF2L1, SELE, SELP, SELPLG, SEMA4A, SERPINA7, SERPINB2, SERPINC1, SERPINE1, SERPINI1, SFTPC,
SH2D3C, SHBG, SHC1, SIRT1, SKP1, SLC1A2, SLC23A2, SLC29A4, SLC2A1, SLC4A1, SLC5A1, SLC6A11, SLC6A13, SLC6A2, SLC6A3, SLC6A4, SLC9A1, SNCA, SOD1, SP1, SP3, SPINK1, SPINK5, SPRY2, SPTA1,
SPTB, SRC, SRP19, SRPK1, SSBP1, SSPN, STIM1, STING1, STK11, STMN1, STRADA, STUB1, STX1A, STXBP1, SV2A, TAF4, TAF4B, TAP1, TAP2, TAPBP, TARDBP, TAS1R2, TF, TFAP4, TFRC,
TGFB1, TGFBI, TGFBR2, TGM2, TH, THBD, THRB, TINF2, TK1, TLR2, TMPRSS11A, TNF, TNFRSF14, TNNC1, TNNI3, TOMM22, TOP1, TOP2A, TOP2B, TOR1A, TP53, TPM2, TPO, TRAF6, TRIM5,
TSC1, TSC2, TTN, TTPA, TTR, TUBB1, TUBB3, TXN, TYMS, TYRP1, U2AF2, UBC, UBE2D3, UBE2N, UNC13A, UNG, UPP1, USP15, UTS2R, VAMP7, VCL, VCP, VDR, VWF, WAS,
WIPF1, WRN, XPO1, YWHAG, ZAP70, ZFP36, ZNF350

Gene set: conformation
